Gene list: response to stilbenoid
Species: Homo sapiens
Database: Harmonizome dataset GO Biological Process Annotations 2015
Description: Any process that results in a change in state or activity of a cell or an organism (in terms of movement, secretion, enzyme production, gene expression, etc.) as a result of exposure to a stilbenoid. Stilbenoids are secondary products of heartwood formation in trees that can act as phytoalexins. Stilbenoids are hydroxylated derivatives of stilbene. They belong to the family of phenylpropanoids and share most of their biosynthesis pathway with chalcones. (Gene Ontology, GO_0035634)
Link: http://amigo.geneontology.org/amigo/term/GO:0035634
Set type: biological process

Genes (6):
- IDI1 (isopentenyl-diphosphate delta isomerase 1)
- CIDEA (cell death inducing DFFA like effector a)
- SLC22A7 (solute carrier family 22 member 7)
- FGL1 (fibrinogen like 1)
- LY6D (lymphocyte antigen 6 family member D)
- CD36 (CD36 molecule (CD36 blood group))
